Organism: Mus musculus
Source: MSigDB 2026.2.Mm, GO biological process

Members (6):
- Prap1 (proline-rich acidic protein 1)
- Lpl (lipoprotein lipase)
- Angptl3 (angiopoietin-like 3)
- Angptl4 (angiopoietin-like 4)
- Lpcat3 (lysophosphatidylcholine acyltransferase 3)
- Dennd5b (DENN domain containing 5B)

Gene set: GOBP_REGULATION_OF_ACYLGLYCEROL_TRANSPORT
regulation of acylglycerol transport
Exact source: GO:1901506
